GO term: positive regulation of type III interferon production
Species: Homo sapiens
Database: Gene Ontology annotations
Description: Any process that activates or increases the frequency, rate, or extent of type III interferon production. Interferon lambda is the only member of the type III interferon found so far.
Identifier: GO:0034346
Synonyms: positive regulation of type III IFN production; up regulation of type III interferon production; up-regulation of type III interferon production; upregulation of type III interferon production
Parent terms: is a positive regulation of cytokine production; is a regulation of type III interferon production
Regulates: positively regulates type III interferon production
Aspect: biological process
Evidence codes: IDA direct assay

Genes annotated directly (1):
- IL32 (interleukin 32): acts upstream of or within, IDA (has input IFNL1) PMID:23729669
